# IRX6 (iroquois homeobox 6)

Organism: Homo sapiens
Source: ChEA3 tissue library, other lower GI
Content: genes co-expressed with the factor in samples of this tissue

Co-expressed genes (300):
IGHVII-44-3, IRX3, ABCA7, GGTLC5P, GGT2P, GLT1D1, RPL6P21, LRRD1, RP1-232L22__B.1, RP11-20I23.3, HMGN2P17, PAX8, ST13P11, COMP, MT2A, RPL17P22, KRT24, DHRS3, CCT8L1P, RPS3AP29, CXCL14, RP11-12A20.10, SNRPD2P1, KIF12, EEF1B2P6,
AC004019.10, RP13-346H10.2, RP11-1223D19.1, MTCO1P24, RP11-613E4.4, RP11-498D10.8, ODAD2P1, MPP3, MYL12BP2, RP11-525G12.1, FXYD2, TUBB8, PLAAT3, SLC30A2, RP11-447L10.1, SLC25A5P2, MBD3L1, MAGEA2, CTBP2P7, NLRP9P1, TUBA4A, OR1D4, OBP2B, SNX25P1, KRT7,
RP11-632K20.6, CTBP2P5, AC066692.3, LRRC37A14P, U82695.9, RPEL1, PRR22, RP11-8L18.3, MTND1P2, C15orf62, RP5-1120P11.4, HNRNPA1P38, TMPRSS13, RPSAP69, AC093106.6, GPRC5C, CTA-331F8.1, TECRP1, RP11-763B22.7, ECEL1P1, NUPR1, TPM3P7, BACE2, AC255093.2, FAM90A17,
HNF1B, RP4-800M22.4, RAD54L2, MTF1, R3HDM4, TBC1D2, PEBP1P3, PLEKHN1, RP1-152L7.8, RP11-357K9.2, RASAL1, RP11-379K17.9, PPP1R3G, ABCC3, HNRNPA1P5, SFN, ANKRD55, ACTR3P3, MLPH, RP11-397E7.1, S100A1, AC254995.1, SCLY, RP11-555K12.1, RPS6KA2,
B4GALNT3, TTC39A, RPSAP70, IL4, TRIM27, PHAF1, GAS2L1P2, RP11-32P22.1, CSTL1, MPC1L, NRBF2P4, MT1H, ANKRD20A1, GPX3, ATG9B, PPIAP19, KCNE5, MRPS2, KRT8P18, RP11-747H7.1, GADD45A, NPIPA2, SLC6A12, C1QTNF8, TTC9,
CYS1, RP4-775C13.1, PRAMEF1, DPP9, TSPAN15, SNX29, C2CD4B, SYTL3, TSPAN1, PALM3, GRB7, RP4-654C18.1, PILRB, AC007016.3, SLPI, G0S2, AP000662.9, FHDC1, PLAAT4, CASZ1, TRNP1, CDA, PLA2G4B, MT1M, CTC-329H14.1,
MAL, CLDN4, MFSD12, SLC4A11, PCDH17, CA12, PEDS1, RP11-626A5.2, KRT87P, SLC16A3, MTCO1P6, PAEP, CLCF1, ACOT4, RSL24D1P1, CELA2A, ANKK1, RP11-317N8.4, RP11-24M17.3, SPACA3, APOBEC3H, HDAC7, B3GNT4, ZDHHC18, PHYHIPL,
DNAJB2, ADGRF1, RP11-11M20.2, EN2, RP11-100N21.1, GAST, RP11-479A21.1, RPS3AP5, FAM197Y7, OLAH, DDTL, TMEM140, FAM149A, IER3, NPIPB3, JAKMIP1, RP11-529J17.3, SCCPDH, MT1G, RP11-266L9.4, GGT1, GPAT4, PLXNA3, SFTPD, PYCR2,
SLC35F4, DESI1, CPNE7, ZNF821, CDK2AP2, ATP2C2, TBC1D10A, RPSAP51, RP11-655M14.4, SLC22A14, DMTN, FTLP6, TARM1, ABCA3, ZNF513, MKNK2, TMPRSS4, CASTOR1, PHB1P4, ADAMTS6, CDC20P1, RAB40B, HTATSF1P1, LAGE3P1, AP000580.1,
TMPRSS11B, RP3-405J10.2, SLC25A39, CNPPD1, DEGS1, PROSER2, RP11-467I20.3, MT1E, KRT27, WNT7B, IRX5, TNFAIP2, GPAA1P2, HM13, RP5-1187M17.10, CCDC163, POLN, MED25, CLDN10, SRD5A3, C6orf141, MYDGF, SH2D3A, DHRS13, PANX2,
RPL5P5, DCAKD, TRAV38-2DV8, PRELID3BP8, FAM50A, CABP4, HAP1, ATAD3B, TMEM134, RPL10AP6, CLEC4M, C12orf75, FKRP, VPS37D, RDH13, GGA2, LIPC, NUS1P1, TMEM63A, PITPNM1, SLCO4A1, BTBD6, DDX52, MPHOSPH8, LIF,
FLJ42102, CLEC4E, C4BPA, GFOD2, C22orf42, PKDCC, PFKFB1, PER2, ZNFX1, FAM171A2, MAP1LC3B2, UCP2, RAPGEF3, RP11-468E2.2, ADRA2A, AICDA, DAGLB, MT1F, DUSP23, RETREG1, TOM1, RPS24P16, ARG2, RP13-93L13.2, GJB1
